# Charcot-Marie-Tooth disease X-linked dominant 6

Organism: Xenopus tropicalis
Source: Alliance of Genome Resources disease annotations
Evidence codes: IEA electronic annotation

A Charcot-Marie-Tooth disease X-linked that has material basis in mutation in the PDK3 gene on chromosome Xp22.

Associated genes (1):
- pdk3 (pyruvate dehydrogenase kinase 3): implicated via orthology, IEA based on PDK3 (Hsa)

Identifier: DOID:0110207
Synonyms: CHARCOT-MARIE-TOOTH NEUROPATHY, X-LINKED DOMINANT, 6; CMT6X; CMTX6; X-linked Charcot-Marie-Tooth disease type 6
Parent terms: is a Charcot-Marie-Tooth disease type X; is a X-linked dominant disease
